Gene set: actin filament bundle assembly (GO:0051017)
Species: Caenorhabditis elegans
Database: WormEnrichr library Coexpression Predicted GO Biological Process 2018
Set type: genes predicted for the term from their co-expression with genes already linked to it

Genes (200):
chd-3, slo-1, plc-1, mrp-1, olrn-1, tom-1, klu-1, sop-2, slt-1, egl-30, grk-2, mab-20, zfp-1, unc-33, nlg-1, src-1, tmc-1, frm-1, sid-3, nhr-3, mlk-1, unc-79, lin-59, unc-64, aex-3,
cpna-5, ptrn-1, vab-10, coh-1, dlg-1, plx-2, unc-18, cls-3, clip-1, tub-2, sma-1, sec-16A.2, zoo-1, bug-1, tln-1, rei-2, sam-10, ttx-1, kin-2, frm-3, daf-3, cebp-1, sup-26, exc-7, gbb-1,
feh-1, daf-5, hlb-1, ptp-3, cst-2, nca-2, gei-4, unc-31, myrf-2, lad-2, trp-2, ogt-1, syg-2, pat-12, clec-78, sea-2, unc-80, alg-1, acy-1, klc-2, dyn-1, unc-73, dpy-23, camt-1, par-1,
sad-1, unc-44, crb-1, mig-10, ceh-17, shn-1, toca-1, ceh-14, daf-1, hbl-1, kin-20, rab-3, qui-1, tax-6, dyc-1, gid-2, hlh-30, kpc-1, unc-41, atg-9, hif-1, kin-29, unc-36, vab-1, ten-1,
lrch-1, unc-13, plx-1, syd-2, cam-1, unc-70, syd-1, vhp-1, ddr-1, gpa-7, zag-1, jnk-1, unc-34, ccb-1, egl-19, mca-3, F10E7.9, tpa-1, grdn-1, rpm-1, unc-53, fmi-1, egl-2, rbc-1, F47G4.4,
unc-10, gck-4, sup-37, sem-4, che-3, unc-103, set-16, sma-9, unc-2, col-99, avr-14, jph-1, lam-2, gap-1, deb-1, jac-1, sax-3, magi-1, mig-15, egl-10, ldb-1, spc-1, zfh-2, B0198.3, apa-2,
lin-17, gpb-1, C24A8.6, unc-51, cfi-1, ist-1, atgp-1, twk-39, cbp-1, unc-9, dlk-1, F26A10.2, pkc-1, egl-8, pac-1, let-2, dgk-1, jmjd-3.1, nkb-1, aat-3, madd-2, let-526, lin-14, dep-1, daf-8,
unc-7, siah-1, atg-2, tag-180, elks-1, pry-1, dot-1.1, pde-1, rimb-1, nsy-1, unc-43, lin-2, ptl-1, lrk-1, ajm-1, che-12, R09E10.5, cgef-1, kin-36, vps-50, hda-4, dys-1, unc-104, unc-16, daf-19
